Organism: Homo sapiens
Source: DisGeNET, curated associations
Class: Congenital Abnormality

Associated genes (28):
- NAT2 (N-acetyltransferase 2): score 0.30; CTD; 1 papers
- BHMT (betaine--homocysteine S-methyltransferase): score 0.30; CTD; 1 papers
- CSF2 (colony stimulating factor 2): score 0.30; CTD; 1 papers
- CYP1A2 (cytochrome P450 family 1 subfamily A member 2): score 0.30; CTD; 1 papers
- FOLR1 (folate receptor alpha): score 0.30; CTD; 1 papers
- FOLR2 (folate receptor beta): score 0.30; CTD; 1 papers
- GLI3 (GLI family zinc finger 3): score 0.30; CTD; 1 papers
- IFNG (interferon gamma): score 0.30; CTD; 1 papers
- INS (insulin): score 0.30; CTD; 1 papers
- MTHFD1 (methylenetetrahydrofolate dehydrogenase, cyclohydrolase and formyltetrahydrofolate synthetase 1): score 0.30; CTD; 2 papers
- MTHFR (methylenetetrahydrofolate reductase): score 0.30; CTD; 1 papers
- NPY1R (neuropeptide Y receptor Y1): score 0.30; CTD; 1 papers
- PAX3 (paired box 3): score 0.30; CTD; 3 papers
- PRSS8 (serine protease 8): score 0.30; CTD; 1 papers
- PYY (peptide YY): score 0.30; CTD; 1 papers
- RRM1 (ribonucleotide reductase catalytic subunit M1): score 0.30; CTD; 1 papers
- CCL2 (C-C motif chemokine ligand 2): score 0.30; CTD; 0 papers
- SKI (SKI proto-oncogene): score 0.30; CTD; 1 papers
- TBXT (T-box transcription factor T): score 0.30; CTD; 0 papers
- ZIC2 (Zic family zinc finger 2): score 0.30; CTD; 1 papers
- SPINT2 (serine peptidase inhibitor, Kunitz type 2): score 0.30; CTD; 1 papers
- CECR2 (CECR2 histone acetyl-lysine reader): score 0.30; CTD; 1 papers
- GHRL (ghrelin and obestatin prepropeptide): score 0.30; CTD; 1 papers
- VANGL2 (VANGL planar cell polarity protein 2): score 0.30; CTD; 1 papers
- GRHL3 (grainyhead like transcription factor 3): score 0.30; CTD; 1 papers
- FUZ (fuzzy planar cell polarity protein): score 0.30; CTD; 0 papers
- VANGL1 (VANGL planar cell polarity protein 1): score 0.30; CTD; 2 papers
- ZIC5 (Zic family zinc finger 5): score 0.30; CTD; 1 papers

Disease: Acrania
UMLS: C0702169
